Organism: Homo sapiens
Source: Enrichr library PFOCR Pathways 2023
Set type: genes read from a pathway figure of a published paper
Resource: https://pfocr.wikipathways.org/

Genes (13):
ABCB1, ABCB1A, ABCG2, ATIC, DHFR, DHODH, ITPA, MTHFR, NAT1, NAT2, RFC1, SLC19A1, TPMT

Set: PMC7765045 F1
Study: PMC7765045
